Cell type: Glandular Barrett's esophagus cell, Esophagus, Esophageal Cancer
Species: Homo sapiens
Database: CellMarker 2.0
Papers: UBCH5 Family Members Differentially Impact Stabilization of Mutant p53 via RNF128 Iso1 During Barrett's Progression to Esophageal Adenocarcinoma. Cellular and molecular gastroenterology and hepatology 2021 (PMID 34416429)
Tissue: Esophagus
Condition: Esophageal Cancer

Marker genes (1):
- TFF3 (trefoil factor 3): experiment (PMID 34416429)
